# Male Pseudohermaphroditism

Organism: Homo sapiens
Source: Enrichr library GeDiPNet 2023
Set type: genes associated with a disease
Resource: http://gedipnet.bicnirrh.res.in/

Genes (42):
TMEM67, HSD3B2, SOX9, CBX2, SRY, AKR1C4, TMEM107, NR0B1, CYB5A, AKR1C2, MAP3K1, DHH, CYP11A1, CYP17A1, CC2D2A, TMEM216, AMH, CSPP1, AR, WT1, DMRT1, NDUFB11, MNX1, HCCS, B9D2,
CEP290, LHCGR, HHAT, HSD17B3, WDPCP, RPGRIP1L, RPGRIP1, B9D1, ATRX, NR5A1, TCTN2, CEP55, TMEM231, MKS1, AMHR2, COX7B, POR
